Organism: Homo sapiens
Source: DGIdb

Targets (8):
- HTR3A (5-hydroxytryptamine receptor 3A): TEND, TTD, TdgClinicalTrial
- HTR3E (5-hydroxytryptamine receptor 3E): TdgClinicalTrial
- HTR3D (5-hydroxytryptamine receptor 3D): TdgClinicalTrial
- HTR3B (5-hydroxytryptamine receptor 3B): TdgClinicalTrial
- HTR3C (5-hydroxytryptamine receptor 3C): TdgClinicalTrial
- KCNQ1 (potassium voltage-gated channel subfamily Q member 1): NCI
- CYP3A4 (cytochrome P450 family 3 subfamily A member 4): PharmGKB
- NOS1AP (nitric oxide synthase 1 adaptor protein): PharmGKB

Compound: DOLASETRON
